Organism: Drosophila melanogaster
Source: Gene Ontology annotations
Aspect: molecular function
Evidence codes: IBA biological aspect of ancestor; IEA electronic annotation; ISS sequence or structural similarity

Genes annotated directly (1):
- GCS1 (Glucosidase 1): enables, IEA; ISS; IBA

GO term: Glc3Man9GlcNAc2 oligosaccharide glucosidase activity
Catalysis of the exohydrolysis of the non-reducing terminal glucose residue in the mannosyl-oligosaccharide Glc(3)Man(9)GlcNAc(2).
Identifier: GO:0004573
Synonyms: mannosyl-oligosaccharide glucosidase (processing A-glucosidase I) activity; trimming glucosidase I
Parent terms: is a alpha-glucosidase activity
